Relations of Homo sapiens VPS29 in curated interaction databases, through Pathway Commons

VPS29 interacts with A2M (IntAct) [PMID 32814053]; ACTB (IntAct) [PMID 32814053]; ADRB2 (BioGRID) [PMID 28388416]; ANKFY1 (BioGRID) [PMID 35831314]; ANKRD27 (IntAct/BioGRID) [PMID 20923837, 28514442, 33961781, 35271311]; ANKRD50 (BioGRID) [PMID 35271311]; APLP1 (IntAct) [PMID 32814053]; APP (BioGRID) [PMID 21244100, 21832049]; ARL8B (BioGRID) [PMID 35271311]; ATG9A (IntAct) [PMID 24603492]; ATP6V1C1 (BioGRID) [PMID 22863883]; AURKA (BioGRID) [PMID 32989298]; BAP1 (BioGRID) [PMID 35446349]; BCAP31 (BioGRID) [PMID 31588230]; BGN (IntAct) [PMID 32814053]; BLMH (IntAct) [PMID 32814053]; BMI1 (BioGRID) [PMID 35271311]; C12orf57 (BioGRID) [PMID 35271311]; CAMK2A (IntAct) [PMID 32814053]; CAPZA1 (BioGRID) [PMID 35271311]; CAPZA2 (BioGRID) [PMID 35271311]; CAPZB (BioGRID) [PMID 35271311]; CASP1 (IntAct) [PMID 32814053]; CCDC22 (IntAct/BioGRID) [PMID 26496610, 28514442, 33961781, 35271311, 37172566]; CCDC93 (IntAct/BioGRID) [PMID 26496610, 28514442, 33961781, 35271311, 37172566].
VPS29 interacts with CFTR (IntAct) [PMID 36012204]; COMMD1 (IntAct/BioGRID) [PMID 28514442, 33961781, 35271311, 37172566]; COMMD10 (IntAct/BioGRID) [PMID 28514442, 33961781, 35271311]; COMMD2 (IntAct/BioGRID) [PMID 28514442, 33961781, 35271311]; COMMD3 (IntAct/BioGRID) [PMID 28514442, 33961781, 37172566]; COMMD4 (IntAct/BioGRID) [PMID 28514442, 33961781, 35271311]; COMMD5 (IntAct/BioGRID) [PMID 28514442, 33961781, 35271311]; COMMD6 (IntAct/BioGRID) [PMID 28514442, 33961781, 35271311, 37172566]; COMMD7 (IntAct/BioGRID) [PMID 28514442, 33961781, 35271311, 37172566]; COMMD8 (IntAct/BioGRID) [PMID 28514442, 33961781, 35271311]; COMMD9 (IntAct/BioGRID) [PMID 28514442, 33961781, 35271311, 37172566]; CSNK1D (IntAct) [PMID 32814053]; DCTN1 (BioGRID) [PMID 35831314]; DENND10 (IntAct/BioGRID) [PMID 28514442, 33961781, 35271311, 37172566]; DENND4A (BioGRID) [PMID 35271311]; DUSP4 (BioGRID) [PMID 27432908]; DUSP8 (BioGRID) [PMID 27432908]; DYNC1I1 (IntAct) [PMID 32814053]; DYNC1I2 (BioGRID) [PMID 28718761]; DYRK1A (BioGRID) [PMID 31024071]; E2F1 (BIND) [PMID 12808131]; EYA4 (BioGRID) [PMID 28675297]; FKBP15 (BioGRID) [PMID 24819384, 35271311]; FOXA1 (BioGRID) [PMID 30572598]; FRA10AC1 (IntAct/BioGRID/HPRD) [PMID 16169070].
VPS29 interacts with FYN (IntAct) [PMID 32814053]; GDAP2 (BioGRID) [PMID 35271311]; GOLM1 (IntAct) [PMID 27569582]; GRHPR (BioGRID) [PMID 26344197]; GTF2F1 (BioGRID) [PMID 22863883]; H3-3A (BioGRID) [PMID 22863883]; H3-3B (BioGRID) [PMID 22863883]; HAT1 (BioGRID) [PMID 26344197]; HDLBP (BioGRID) [PMID 22939629]; HNF4A (BIND) [PMID 14988562]; HSPA1A (BioGRID) [PMID 32687490]; HSPA1B (BioGRID) [PMID 32687490]; HSPA7 (BioGRID) [PMID 32687490]; HSPD1 (IntAct) [PMID 32814053]; INS (BioGRID) [PMID 32457219]; JMJD6 (BioGRID) [PMID 22863883]; LIG3 (BioGRID) [PMID 35271311]; LRP1 (IntAct) [PMID 32814053]; LRRK2 (IntAct) [PMID 31046837]; MAP3K5 (IntAct) [PMID 32814053]; MAPT (IntAct) [PMID 35063084]; MAX (BIND) [PMID 12808131]; MCM7 (IntAct/BioGRID) [PMID 26186194, 28514442, 33961781]; MYC (BIND) [PMID 12808131]; NAA10 (BioGRID) [PMID 22863883].
VPS29 interacts with NADK2 (BioGRID) [PMID 22939629]; NCBP3 (BioGRID) [PMID 35271311]; NDUFV1 (BioGRID) [PMID 22939629]; NEK1 (BioGRID) [PMID 35271311]; NIBAN2 (BioGRID) [PMID 22863883]; NUDC (BioGRID) [PMID 22863883]; OTUB1 (BioGRID) [PMID 26344197]; PARK7 (IntAct) [PMID 32814053]; PAWR (BioGRID) [PMID 22863883]; PIK3R1 (IntAct) [PMID 32814053]; PINK1 (IntAct) [PMID 32814053]; PPARG (BioGRID) [PMID 30699358]; PPM1G (BioGRID) [PMID 22863883]; PPP1R7 (BioGRID) [PMID 26344197]; PRKACA (IntAct) [PMID 32814053]; PRKAR1A (IntAct/BioGRID) [PMID 31980649]; PRKCD (IntAct) [PMID 32814053]; PRKN (IntAct/BioGRID) [PMID 32814053, 35256949]; PSAP (BioGRID) [PMID 22863883]; PSMD6 (BioGRID) [PMID 26344197]; PUF60 (BioGRID) [PMID 22863883]; PUS1 (BioGRID) [PMID 22863883]; RAB7A (BioGRID) [PMID 24344282, 35271311, 35831314]; RAC1 (IntAct) [PMID 32814053]; RAN (IntAct) [PMID 29748336].
VPS29 interacts with RECQL4 (BioGRID) [PMID 29229926]; RGS2 (IntAct/BioGRID/HPRD) [PMID 16169070, 21900206]; SAC3D1 (BioGRID) [PMID 26344197]; SEC22B (BioGRID) [PMID 22939629]; SEC24D (BioGRID) [PMID 22863883]; SERPINA3 (IntAct) [PMID 32814053]; SH2D3C (IntAct/BioGRID) [PMID 31980649]; SHMT1 (BioGRID) [PMID 22863883]; SHTN1 (BioGRID) [PMID 26344197]; SNCA (IntAct) [PMID 32814053]; SNX1 (IntAct/BioGRID/HPRD) [PMID 11102511, 26344197, 35831314]; SNX2 (IntAct/BioGRID) [PMID 11102511, 22863883, 22939629, 26344197, 35831314]; SNX27 (BioGRID) [PMID 35271311, 35831314]; SNX3 (BioGRID) [PMID 35271311, 35831314]; SNX5 (BioGRID) [PMID 35831314]; SNX6 (BioGRID) [PMID 22863883, 35831314]; SORT1 (IntAct) [PMID 32814053]; SPG21 (BioGRID) [PMID 35271311]; SQSTM1 (IntAct/BioGRID) [PMID 32814053, 34037656]; SRSF11 (BioGRID) [PMID 35271311]; STAT1 (BioGRID) [PMID 22863883]; STUB1 (IntAct) [PMID 32814053]; TAF1 (BIND) [PMID 12808131]; TBC1D5 (IntAct/BioGRID) [PMID 19531583, 20923837, 22354992, 24603492, 25416956, 28514442 and 4 more]; TBCD (BioGRID) [PMID 22863883].
VPS29 interacts with TGIF1 (IntAct) [PMID 32814053]; TMCO4 (IntAct/BioGRID) [PMID 32296183]; TMEM9 (BioGRID) [PMID 22939629]; TOLLIP (BioGRID) [PMID 22863883]; TRIM67 (BioGRID) [PMID 36215168]; TSN (BioGRID) [PMID 22939629]; TTC4 (BioGRID) [PMID 22939629, 26344197]; UBAP2 (BioGRID) [PMID 22939629]; UBE4B (BioGRID) [PMID 22939629]; UBL7 (BioGRID) [PMID 22939629]; USP7 (BioGRID) [PMID 23452853]; VAMP7 (BioGRID) [PMID 35271311]; VPS25 (BioGRID) [PMID 22939629]; VPS26A (IntAct/DIP/BioGRID/HPRD) [PMID 11102511, 16732284, 17891154, 22939629, 24819384, 26186194 and 7 more]; VPS26B (IntAct/BioGRID) [PMID 22939629, 26186194, 26344197, 26496610, 28514442, 33961781 and 2 more]; VPS26C (IntAct/BioGRID) [PMID 28514442, 33961781, 35271311, 37172566]; VPS33B (BioGRID) [PMID 22939629]; VPS35 (IntAct/DIP/BioGRID/HPRD) [PMID 11102511, 17891154, 22863883, 22939629, 24152121, 24344282 and 14 more]; VPS35L (IntAct/BioGRID) [PMID 28514442, 33961781, 35271311, 37172566]; VPS36 (BioGRID) [PMID 22939629]; WASHC1 (BioGRID) [PMID 35271311]; WASHC2A (BioGRID) [PMID 35271311]; WASHC2C (IntAct/BioGRID) [PMID 24819384, 24980502, 35271311]; WASHC3 (BioGRID) [PMID 35271311]; WASHC4 (BioGRID) [PMID 35271311].
VPS29 interacts with WASHC5 (BioGRID) [PMID 24819384, 35271311]; WDR12 (BioGRID) [PMID 22863883]; YRDC (BioGRID) [PMID 22939629]; ZFR (BioGRID) [PMID 22939629]; ZNHIT2 (BioGRID) [PMID 22939629]; ZRANB1 (BioGRID) [PMID 35944360].
VPS29 is in a complex with CCDC22 (IntAct) [PMID 14681455, 15799966, 28544880, 34943955]; CCDC93 (IntAct) [PMID 14681455, 15799966, 28544880, 34943955]; COMMD1 (IntAct) [PMID 14681455, 15799966, 28544880, 34943955]; COMMD10 (IntAct) [PMID 14681455, 15799966, 28544880, 34943955]; COMMD2 (IntAct) [PMID 14681455, 15799966, 28544880, 34943955]; COMMD3 (IntAct) [PMID 14681455, 15799966, 28544880, 34943955]; COMMD4 (IntAct) [PMID 14681455, 15799966, 28544880, 34943955]; COMMD5 (IntAct) [PMID 14681455, 15799966, 28544880, 34943955]; COMMD6 (IntAct) [PMID 14681455, 15799966, 28544880, 34943955]; COMMD7 (IntAct) [PMID 14681455, 15799966, 28544880, 34943955]; COMMD8 (IntAct) [PMID 14681455, 15799966, 28544880, 34943955]; COMMD9 (IntAct) [PMID 14681455, 15799966, 28544880, 34943955]; DENND10 (IntAct) [PMID 14681455, 15799966, 28544880, 34943955]; SNX1 (CORUM) [PMID 11102511, 16732284]; SNX2 (CORUM) [PMID 11102511, 16732284]; VPS26A (IntAct/CORUM) [PMID 11102511, 14681455, 16732284, 17891154, 30072228]; VPS26B (IntAct/CORUM) [PMID 11102511, 14681455, 17891154, 30072228]; VPS26C (IntAct) [PMID 14681455, 15799966, 28544880, 34943955]; VPS35 (IntAct/CORUM) [PMID 11102511, 14681455, 16732284, 17891154, 30072228]; VPS35L (IntAct) [PMID 14681455, 15799966, 28544880, 34943955].